Structure: Eala
Species: Caenorhabditis elegans
Database: Alliance of Genome Resources curated wild-type expression
Description: embryonic cell
Identifier: WBbt:0006104
Parent terms: is a E lineage cell; is a embryonic cell

Genes expressed here (10):
- nhr-79 (Nuclear hormone receptor family member nhr-79;Nuclear receptor domain-containing protein): (Nematoda Life Stage, in situ reporter) PMID:11997343
- F53H8.3 (Major facilitator superfamily (MFS) profile domain-containing protein): (Nematoda Life Stage, in situ reporter) PMID:11997343
- F22B7.9 (uncharacterized protein): (Nematoda Life Stage, in situ reporter) PMID:7581455
- pha-4 (Defective pharyngeal development protein 4): (Nematoda Life Stage, RNA in situ) PMID:8812130; (Nematoda Life Stage, in situ reporter) PMID:18587405
- unc-32 (V-type proton ATPase 116 kDa subunit a 1): (Nematoda Life Stage, in situ reporter) PMID:7581455
- med-1 (GATA-type domain-containing protein): (Nematoda Life Stage, in situ reporter) PMID:11463373
- hlh-2 (Helix-loop-helix protein hlh-2): (Nematoda Life Stage, immunohistochemistry) PMID:9187144
- rsks-1 (Ribosomal protein S6 kinase beta): (Nematoda Life Stage, in situ reporter) PMID:11997343
- elt-2 (Transcription factor elt-2): (Nematoda Life Stage, immunohistochemistry) PMID:9659934; (Nematoda Life Stage, RNA in situ) PMID:9659934; 1 more
- srh-2 (G protein-coupled receptor;Serpentine Receptor, class H): (Nematoda Life Stage, immunohistochemistry) PMID:7781887
